Organism: Homo sapiens
Source: Harmonizome dataset CCLE Cell Line Gene CNV Profiles (part 2 of 2)
Set type: cell line
Association: gene-cell line associations by copy number variation of gene across cell lines
Measurement: copy number variation by microarray

High copy number, continued:
KRT20, SLC23A3, GOLGA8CP, ZFAND2B, RETREG2, FAM182A, CNPPD1, PAK5, ACVR2B-AS1, ACVR2B, SYS1-DBNDD2, GOSR1, DBNDD2, SYS1, TP53TG5, RESP18, GFAP, DNAAF19, C1QL1, KIF18B, ADAM11, MIR153-1, STK16, DNAJB2, GLB1L,
ANKZF1, PTPRN, TUBA4A, TUBA4B, EFTUD2, RNU6-34P, RNU6-33P, TP53I13, GIT1, ABHD15, LOC100506122, ANKRD13B, DCAKD, MIR632, MREG, ZNF207, STXBP6, OBSL1, PIGT, PECR, HAND2, HAND2-AS1, SMYD3, INHA, STK11IP,
HMGB2, LRAT, SAP30, SCRG1, RBM46, TTC29, HPGD, MIR548T, MIR591, ANKRD62P1-PARP4P3, RAB11FIP4, OMG, DCHS2, MIR548Y, LINC00290, OR4S1, SLC35H1, CDH22, ELMOD2, LRRC37B, MMP9, KRT33B, EVI2B, CD40, PALLD,
LHX1, NOCT, NUP62, MCTS2, TMEM192, TRIM60, ADAM29, PLRG1, MIR548O2, ZNF334, ZNF663P, OCSTAMP, ELMO2, MKRN7P, DRICH1, MMAA, C4orf51, MIR5190, GPBAR1, CDK5R1, AAMP, ARPC2, PNKD, HM13-AS1, CATIP,
TMBIM1, SFRP2, SCARNA5, SCARNA6, ITGA9, CRLF3, ATG16L1, MIR4276, IL15, HM13, SMARCAL1, TTLL4, CALN1, VWC2L-IT1, PDRG1, CASD1, STK36, RNF25, PLCD4, ZNF142, BCS1L, ABCA12, PLEKHA2, ACBD4, SLC11A1,
VIL1, CTDSP1, MIR26B, USP37, CEP44, LOC100130301, FBXO8, CXCR2, STAU2, UBE2L3, EDNRA, KRTAP4-1, KRTAP4-3, KRTAP4-2, KRTAP4-5, KRTAP4-4, KRTAP4-6, KRTAP9-1, KRTAP4-12, XYLB, SPINT4, KRT12, HSP90AA6P, AADAT, EXOG,
ARHGAP27, ZHX3, GPD1L, FMNL1, MATN4, RBPJL, SDC4, ID1, MIR3193, PDK4, PON1, MTERF1, AKAP9, CYP51A1, SLC13A3, TP53RK, SLC2A10, ARFIP1, TGFBR2, LDLRAD4-AS1, TNP1, RNF175, TLR2, C17orf75, MIR423,
MIR3184, CIDEA, KRTAP4-11, MGC16142, RBM48, MIR4799, GALNT7, GSTT2B, GK3, MSMO1, MIR578, FN1, LRRD1, SLC7A11-AS1, GATAD1, ANKIB1, OSER1-DT, JPH2, OSER1, KRIT1, PEX1, OR4C3, PON2, PON3, ASB4,
SCOC-AS1, SCOC, CLGN, EVI2A, ADAM9, GASK1B, RHBDL3, CPD, MYCBP, RRAGC, TOMM34, STK4-DT, YWHAB, PABPC1L, USP40, PEG10, SGCE, GPAT4, ZNF335, MSL3B, HJURP, GLRA3, SAG, DGKD, KRTAP2-3,
ABCE1, R3HDML, ANAPC10, NEU2, IGFBP2, RPL37A, INPP5D, KRT23, SCN5A, NGEF, NSRP1, VWC2L, CXCR2P1, IGFBP5, RUFY4, KRT39, UGT1A1, KRTAP3-1, KRTAP1-3, LINC02210, LOC100286922, KRTAP1-5, KRTAP1-1, KRTAP2-2, KRTAP3-2,
KRTAP3-3, KRT40, KRTAP2-1, SPP2, ATIC, CMTM6, CMTM8, TTLL9, ARPP21, CMTM7, SNORC, KRTAP4-9, FAM218A, TRIM61, ARL4C, RIMS4, KCNK15, CCN5, ANXA2P1, MIR3140, FHDC1, KRT10, KRT28, KRT10-AS1, NMT1,
CEP76, GGNBP2, TIGD4, MND1, ANXA10, MAP3K14, PTPN2, SPATA32, MAP3K14-AS1, PSMG2, TMEM154, SNORD67, TMEM131L, C18orf61, TMEM184C, LINC00607, ARF2P, CEP192, L3MBTL1, SGK2, SEH1L, IFT52, DYNC1LI1, AFG3L2, PRELID3A,
IL4I1, MIR5702, GTSF1L, MYBL2, LOC644172, TUBB6, EFCAB5, SLC25A13, GDAP1L1, MGARP, NDUFC1, DDX60L, DUSP15, TMIGD1, LINC00648, TMEM144, SLC12A5, WFDC5, KCNS1, TRIM2, STK4, GJA9, GJA9-MYCBP, HRH4, LINC01260,
FOXS1, SRSF6, MYLK2, LOC340017, LRP4, FITM2, MGST2, SPATA4, SPCS3, CREB3L1, KRTAP2-4, OTUD4, SPIRE1, ELF2, ADA, PKIG, MIR30C1, MIR30E, MIR4269, SPPL2C, SMIM31, GATB, SLPI, SMAD1, NFYC-AS1,
LOC541473, COX4I2, TNS1, ARHGAP10, APELA, MIR3646, LRP4-AS1, SS18, C17orf78, KRT26, KRT25, KRT27, SCLT1, SLC16A14, TYW1B, MFAP3L, PSMA8, DYNC1I1, LRRC37A4P, ZBTB7C, SP140, NDUFA10, DDX60, MIR4453HG, MIR4453,
MIR5582, MAPT-IT1, MAPT-AS1, LOC150935, WFDC12, PI3, SLC39A13, RAPSN, PSMC3, CELF1, SEMG2, ABTB3, SEMG1, DNAJB3P, UGT1A3, MTCH2, TTPAL, RAB33B, PACSIN3, DUSP14, SETD7, SERINC3, NAPG, SSH2, FNIP2,
CTSO, APCDD1, FAM133B, C4orf46, ETFDH, MPPE1, OR4X1, OR4X2, LOC100506085, ZNHIT6, IMPACT, NAA15, AKIRIN1, NCOA5, MACF1, NDUFS5, BCL2L1, RHBDD1, ANP32CP, ARFGAP2, RIMS3, HNF4A, PPP1R9A, MIR548F2, CHRM4,
DGKZ, MIR4688, MDK, TPX2, MIR3160-1, MIR3160-2, ASB5, COL4A4, WDR17, OR4B1, MIR5010, SCMH1, SLFNL1, CTPS1, MIR2467, SLFNL1-AS1, MGC16025, LOC646736, PLEKHH3, CCR10, TUBG2, GUCY1A1, MIR2909, AATF, TACC1,
SLC6A4, BLMH, TRIML2, ZFP42, TRIML1, ASIC2, CHMP1B, TXNDC2, MIR4743, VAPA, MIR4786, OR6B2, OR6B3, PRR21, MIR4439, AGA, COPS9, OTOS, TAF4B, HSD17B1, MIR3688-1, MIR3688-2, HDHD2, SPMIP2, HHIP-AS1,
SP110, IER3IP1, TKTL2, NPY5R, ATP5F1A, MIR4523, H3P6, SMAD2, TUBG1, SPI1, PRMT9, NPY1R, UGT1A9, UGT1A4, UGT1A5, UGT1A6, UGT1A7, UGT1A10, TMA16, PTPMT1, KBTBD4, FAM180B, NDUFS3, C1QTNF4, TADA2A,
DNER, CRYBA1, NYAP2, KLHL2, PPY2P, MIR5583-2, MIR5583-1, ACACA, AQP4-AS1, MYBPC3, CCN1, PPID, IRS1, KSR1, NAGLU, RAB31, MIR320C2, IMPA2, CPE, ACKR3, MDGA2, RHBDL2, MIR5703, GBX2, ARK2N,
HARBI1, KRTAP9-9, SLC19A4P, HAUS1, HHIP, MIR1471, COPS7B, NPPC, PDE6D, PTMA, GALNTL6, RAPGEF2, NBR2, SP100, GLRB, STH, NFYC, VEGFC, RXFP1, NEIL3, CNTNAP1, ODF2L, CLCA2, LGALS9, COL24A1,
PSMC3IP, COASY, MLX, RAMP2-AS1, RAMP2, PIAS2, PID1, KRT24, CNTD1, VPS25, WNK4, COA3, TOX2, PIEZO2, MIR4441, FBXW7, CCL20, TWIST2, FLJ43879, KRTAP9-4, FBXO36, GRIA2, NUFIP2, AGBL2, UGT1A8,
DDB2, NR1H3, ACP2, MADD, PI4KAP2, KRT18P55, SYNRG, MIR4423, LYRM9, DNAI3, NOS2, AQP4, KRT34, GJD3, PPP4R1, TWSG1, RALBP1, CHST9, ELOA3BP, ELOA2, ELOA3DP, ELOA3P, KATNAL2, USP38, LOC339975,
DRC11, DIRC3, TRPM8, MIR5001, MIR3616, CLCA4, TANC1, HNRNPA3P1, SPHKAP, KCNQ4, CITED4, ASB18, AGFG1, ARK2C, LDLRAD4, CSTPP1, ATG13, AMBRA1, AGAP1, ARMC9, MIR4744, TAOK1, KCNE4, PSMD1, HTR2B,
C2orf72, LOC151475, SPATA3, SPATA3-AS1, CAB39, SEBOX, MIR4723, VTN, VMA12, LOC151484, GPR55, B3GNT7, MIR4777, EIF4E2, ZNF485, LINC00840, LINC00619, LRBA, ZNF32-AS3, ZNF32-AS2, ZNF32-AS1, ZNF32, ZNF684, INPP4B, ZNF703,
CLCA1, LOC646626, SYDE2, BCL10, C1orf52, SCG2, WDFY1, MRPL44, AP1S3, SERPINE2, FAM124B, FNBP4, RETREG3, NAF1, CKAP5, KC6, ASB1, MFF, GNAL, MIR4522, WSB1, LOXHD1, SLC19A3, TRIP12, RPRML,
MIR5089, WNT9B, GOSR2, CRHR1, ZNF408, WNT3, MAB21L2, LINC00471, KRT222, NUP160, CXADRP2, NUCLEOLIN, NMUR1, SNORD82, SNORA75, SNORD20, PYY2, SH3BP4, NF1, PTGES3L, RND2, VAT1, HLA-DQA1, PLEKHM1, DDX52,
LINC01012, TIGD1, CLCA3P, NLK, RUNDC1, RPL27, IFI35, LSM1, BAG4, TPGS2, ARHGAP1, MARCHF1

Low copy number (1572):
HPYR1, FBXO10, ADGRL4, FAM241A, PDHA1, CA5B, ZFAT-AS1, TAGAP, INE2, TSLIG3B, RASGRP1, RPL29P2, SCML1, CNKSR2, FNDC1, MIR302D, MIR302A, MIR302B, MIR302C, BLID, TSPAN18, MIR125B1, CASC15, DBF4B, METTL15,
TTTY13, PHKA2-AS1, MIR367, MIR23C, OVCH1, RSPH3, EIF1AX, LINC02694, LARP7, YY2, NEUROG2, RPS6KA3, MIR1243, TMEM71, MBTPS2, ARSJ, SCARNA9L, NOD1, SRP14, MAP7D2, ZRSR2, KLHL34, RS1, TXLNG, RBBP7,
PHKA2, TIFA, SRP14-DT, CDKL5, THBS1, SMPX, AP1AR, BEND2, NTM, EFNB3, ALOX12B, FANCB, TRAPPC1, ALOXE3, CNTROB, SCARNA21, TMEM88, MIR4314, CHD3, PER1, GUCY2D, KDM6B, CYP2U1, HES7, LEF1-AS1,
LOC284023, SLIT2-IT1, KCNAB3, NAA38, HADH, CYB5D1, MOSPD2, ATXN3L, LINC01203, MIR218-1, TMSB4X, GS1-600G8.3, FAM9C, OR6X1, OR8D4, OR4D5, OR6T1, OR10S1, OR6M1, TMEM225, DDX25, HYLS1, PUS3, ICE2, OR8B2,
OR8B3, OR8B4, OR8B8, PATE4, OR10G4, OR10G9, OR8D2, OR8G5, OR8G1, VWA5A, STT3A, ACRV1, PATE1, PATE3, PATE2, SIAE, FYRD1, FEZ1, PANX3, OR8D1, CHEK1, SPA17, OR8B12, ESAM, HEPN1,
MSANTD2, HEPACAM, NRGN, TMEM218, VSIG2, OR8G2P, OR8A1, CCDC15, DIAPH1, LGI2, CEMIP2, LIG4, MYO16-AS1, MIR3167, KIRREL3-AS3, RPUSD4, GSEC, SIRAL1, SRPRA, FOXRED1, SMIM20, ANAPC4, SLC34A2, SEPSECS, PI4K2B,
SEPSECS-DT, IRS2, SOD3, DHX15, MIR573, NAXD, TEX29, ING1, PRECSIT, ANKRD10, SOX1, ROBO1, MIR4275, POU4F1, CDC25C, DLGAP1-AS3, LINC00526, DLGAP1-AS1, TGIF1, DRC12, THY1, C1QTNF5, RNF26, MFRP, USP2-AS1,
USP2, MCAM, CBL, ACOD1, FBXL3, BTF3P11, CLN5, MYCBP2-AS1, MIR3665, SLAIN1, TMEM191B, PI4KAP1, RIMBP3, SENCR, FLI1, NFRKB, KCNJ1, APLP2, KCNJ5-AS1, TMEM45B, ADAMTS15, ZBTB44, ST14, PRDM10-DT, PRDM10,
TOMM5, SC5D, TBCEL, TECTA, TLCD5, TRIM29, POU2F3, LOC649133, OAF, LPAL2, SLC22A1, LINC00602, PRR18, SFT2D1, TBXT, LINC00473, MPC1, LOC100289495, MIR3939, MIR1913, RNASET2, GPR31, SNORD10, SNORA67, SNORA48,
EIF4A1, SENP3-EIF4A1, SENP3, MIR3976, TMEM200C, NDRG1, CTAGE11P, LINC00347, LINC00381, KCNJ5, TET2, CCKAR, SHC3, YAF2, ZCRB1, DKK2, GIMD1, AIMP1, MAP3K4, AGPAT4-IT1, LMO7DN, AGPAT4, UCHL3, RBPJ, ZBTB5,
PSMB1, PDCD2, FAM120B, TBP, MIR4644, DLL1, LOC154449, STIM2, MIR3976HG, PHEX-AS1, PHEX, CBLL2, APOBEC3B, WRAP53, CFP, EBP, TIMP1, WDR13, UBA1, INE1, USP11, TRAPPC2, SPRED1, LOC729609, TASL,
TCEANC, SYN1, MIR548AX, ALAS2, BMX, PACRGL, TBC1D25, ALOX15B, AP1S2, FGF12, PORCN, MSL3, GEMIN8, CTSL3P, OR10G7, OR10G8, SSX5, SSX3, GPR176, EI24, SGMS2, GK, PRDM2, FTSJ1, GRPR,
UXT, CDK16, LINC02915, LOC100505912, ZGRF1, ELK1, ROBO2, CA5BP1, RBM3, ZNF182, HCCS, EGFL6, UXT-AS1, ZNF202, RAB9A, ROBO4, RBM10, FSIP1, MIR4769, MAGEB2, MAGEB3, MAGEB1, MAGEB4, MIR100HG, TAB3,
TLR7, S100G, NR0B1, VCX3A, ARAF, SNORA11C, NDUFB11, PHF20L1, KIRREL3-AS2, ABHD13, DCPS, TIRAP, ST3GAL4, SEL1L3, TBC1D19, ZCCHC4, COL4A2-AS1, CARS2, TUBGCP3, MCF2L-AS1, BMF, LINC00331, FTHL17, OBI1, CCN4,
PAPSS1, AKAIN1, ZBTB14, BORA, DIS3, KCTD12, LINC00446, PCDH9-AS3, PPHLN1, MZT1, ARHGAP32, SNX19, SWINGN, GAS6-DT, LINC00552, LAMP1, CUL4A, PROZ, F10, F7, CDC16, UPF3A, PLG, GRK1, DCUN1D2,
ADPRHL1, ATP4B, SLC22A3, RASA3, RPS6KA2-IT1, CAHM, SPATA19, THYN1, ACAD8, JAM3, VPS26B, GRTP1, MPDU1, CD68, CEP43, ARHGEF7, PIBF1, KLF5, AFDN-DT, AFDN, HHLA1, GXYLT1, IGSF9B, MIR4697, NCAPD3,
ZFAT, DIAPH3-AS2, COMMD6, LCORL, LINC01242, LINC00348, DACH1, ATXN8OS, CPNE8, ALG10B, KIF21A, ABCD2, REDIC1, SPACA7, MYL12B, DLGAP1-AS5, DNAAF11, IL3RA, CSF2RA, MIR3690, CRLF2, ASMTL-AS1, SLC25A6, ASMTL, P2RY8,
ZBED1, DHRSX, ASMT, AKAP17A, PRDX4, KLHL15, CXorf58, ZFX-AS1, SUPT20HL2, SUPT20HL1, ZFX, EIF2S3, SAT1, SCARNA23, ARX, CD99P1, LINC00102, CD99, GAGE12C, SYP, GAGE1, GAGE5, GAGE4, GAGE6, LINC01545,
RIBC1, SLC38A5, WNK3, TSR2, MIRLET7F2, GPKOW, GAGE13, SYAP1, GAGE8, CCDC22, BCLAF3, GNL3L, WDR45, SCML2, GLOD5, MIR98, FAM47C, FAM120C, RGN, DCAF8L1, PPEF1, FOXP3, PPP1R3F, HSD17B10, GAGE7,
AMELX, PFKFB1, WAS, XAGE3, SNORA11, ITIH6, ZNF157, MAGED2, SMC1A, GAGE12H, GAGE12I, GAGE12J, GAGE12B, GAGE12D, GAGE12E, GAGE12F, GAGE12G, PLP2, PPP4R3C, OFD1, ZNF41, CACNA1F, PQBP1, HUWE1, SUV39H1,
PRICKLE3, RAI2, GAGE2D, ROBO3, TRO, MAGEB18, MAGEB10, CLTRN, FGD1, TIMM17B, ERAS, MIR4768, GAGE2E, GAGE2A, GAGE2B, GAGE2C, VEGFD, MAGEB6, PIM2, SLC35A2, PCSK1N, ACE2, GATA1, CXXC1P1, MAGIX,
VENTXP1, JADE3, ASB11, TNFSF13B, SLC44A5, ADGRA3, ATP11AUN, BCR, EPB41L3, ST3GAL1, LINC00667, ARHGEF12, KCNIP4-IT1, SCEL, PCDH20, MIR3169, EDNRB, PRICKLE1, BARX2, C6orf120, DYNLT2, PHF10, ERMARD, THBS2, PCID2,
GAS6-AS1, TEK, DACT2, GAS6, SLC22A2, DKFZp451B082, TCP10L2, MIR873, MIR876, CCDC149, TCP10L3, TTLL2, HGC6.3, MYCBP2, DIAPH3-AS1, LRRC19, CHAMP1, ALPK1, PCDHGC3, PCDHGC4, PCDHGC5, LINC00550, POLR1E, CNTN1, LRRK2,
PPP2CB, TEX15, UBXN8, TUSC1, GSR, RBPMS-AS1, SFMBT1, SHOX, DDX53, APOO, PTCHD1, MIR502, SLA, USP9X, NYX, TSPYL2, DYNLT3, CFAP47, XK, PAGE4, PRAF2, MIR188, SPANXN5, HDAC6, ZNF674-AS1,
MPC1L, MIR221, CYBB, ZNF674, CDON, FAM47B, MIR501, NHS, SSX7, SSX1, SSX8P, RP2, GPR173, MIR532, DNAH2, XAGE5, MIR362, CTPS2, H2AP, USP27X-DT, NUDT11, SMS, MAGED1, GLRA2, MED14,
APEX2, REPS2, CCNB3, USP27X, MAGEB16, PIGA, MIR222, ATP6AP2, GSPT2, CXorf38, TFE3, LEF1, CCDC120, GRIPAP1, DDX3X, KCND1, MIR500A, MIR500B, MIR660, BMP15, OTUD5, LOC100132831, TG, PCDH7, DBX2,
RACGAP1P1, PLEKHA8P1, VCX3B, ANO6, NECTIN1, TBC1D4, GLB1L3, NELL2, LPA, PCDH9-AS2, MIR4287, ESCO2, PBK, MIR3622A, MIR3622B, MIR3148, SARAF, LINC00589, ADAMTS8, MBOAT4, LEPROTL1, ELP3, FRMPD1, INTS9, EXTL3,
MIR4288, DUSP4, LINC00242, TMEM255B, SLC9D1, NCKAP5L, C6orf118, PACRG-AS1, SOX15, KIF25, FRMD1, CLU, CCDC25, UNC93A, TBCK, OR7E156P, TTTY18, TTTY19, PCDH9, PNOC, ZNF395, FZD3, SLC37A2, NRG1-IT3, PURG,
SMIM18, RBPMS, POLA1, GPR34, CHST7, ZNF81, PAGE1, DCAF8L2, DGKK, KDM5C, NUDT10, AKAP4, PPP1R2C, PRRG1, GBA3, ETS1, DCTN6, LINC02209, MIR4770, TP53AIP1, PCDHGA8, PCDHGA2, PCDHGA3, PCDHGA1, PCDHGA6,
PCDHGA7, PCDHGA4, PCDHGA5, PCDHGB2, PCDHGB1, PCDHGB7, PCDHGB6, PCDHGB5, PCDHGB4, PCDHGA11, PCDHGA12, PCDHGB3, PCDHGA10, PCDHGA9, FER, TP73, CCR6, PDE10A, PNMA2, CHRNA2, TRIM35, LINC00574, FBXO16, EIF2AK4, SASH1,
EPHX2, TSPY8, TSPY1, TTTY20, IFT74, CAAP1, PLAA, NDST4, ADAMDEC1, FGL1, RAB20, NAT2, VPS37A, NKX3-1, STC1, NKX2-6, FAM197Y2, FAM197Y5, LOC100128993, SH2D4A, INTS10, LPL, LZTS1, LZTS1-AS1, ATP6V1B2,
LOC100506422, PPP2R3B, LINC00685, GTPBP6, PLCXD1, ITGBL1, PPARGC1A, GPR82, OTC, MYO3B, IQSEC2, FAM9B, FAM9A, MID1IP1, RPGR, SLC9A7, TMEM47, KRABD4, APOBEC3A_B, TMEM117, ARHGEF35, SORL1, KIF13B, TDRD3, NEFL,
NEFM, LOC100128239, WDR27, LOC286114, ENTPD4, WRN, MST1P2, HMBOX1, SLIT2, ADAM7, NAT1, PDGFRL, PCM1, LRCH1, SLC18A1, GTF2E2, MAOB, MAOA, MIR548F5, FUNDC1, NDP, GPM6B, MIR651, NUGGC, GNRH1,
PTK2B, ADRA1A, SLC2A13, ANK2, ASAH1, LMO7, TNFRSF10A, R3HCC1, TNFRSF10A-DT, SCARA3, PPP2R2A, XPO7, NPM2, FGF17, DOK2, SFTPC, MIR320A, POLR3D, PHYHIP, REEP4, LGI3, SORBS3, BIN3-IT1, C8orf58, PDLIM2,
PIWIL2, GFRA2, LOC286059, CROCCP2, PDK3, LINC01546, ARSH, ARSL, MXRA5, LOC389906, LANCL3, SAT2, LOC100288814, FAM47A, TTTY5, RBMY2FP, KCTD9, CDCA2, FXR2, SHBG, DPYSL2, QKI, LOC100507156, CHMP7, TNFRSF10D,
BNIP3L, NUDT18, HR, DMTN, RHOBTB2, TNFRSF10B, LOC254896, PKNOX2, KLHL1, TSPY4, TSPY3, ACOT9, ARSD, SH3KBP1, GPR143, LINC01281, DIPK2B, ASB9, ADGRG2, TSPAN7, DOCK5, EBF2, PDZRN4, NBPF1, EGR3,
BMP1, FHIP2B, SH3GL2, PSD2, NRXN1, CASK, PHF8, MAP3K15, DUSP21, ATP1B2, ANOS1, VCX2, MYO16, REXO6P, LINC01558, FAM157A, RNU6-53P, APBA1, KIRREL3, PPP3CC, TLR8-AS1, TLR8, DYTN, SEC14L5, ATP11A,
NRBP2, PUF60, CCDC166, LINC02878, MIR4664, SACK1H, ZNF707, MAPK15, DMRTA1, KCNQ3, MIR937, SCRIB, SLC39A14, SHARPIN, MAF1, CYC1, WDR97, GPAA1, DIAPH3, KCNT2, PRKX, EFHC2, SSX6P, CLCN5, ZNF630,
ZNF84, ZNF140, MIR661, CLPTM1, EPPK1, IQANK1, SNORA49, EXOSC4, GRINA, PARP10, SPATC1, OPLAH, HGH1, ZNF696, MAFA, ZFP41, GLI4, MTUS1, MROH1, SLC7A2, LOC100130238, SCX, HSF1, BOP1, EP400P1,
DGAT1, SLC52A2, CATSPERQ, FBXL6, SCRT1, DDX51, GALNT9, NOC4L, MIR939, MIR1234, BCOR, LYPD2, SLURP1, THEM6, CYP11B1, LY6E, CYP11B2, LY6S-AS1, LY6E-DT, LY6H, IFNK, C9orf72, SESTD1, GRIK4, PLEC,
LOXL2, LRCOL1, CPSF1, WWC3, TTTY22, ZNF34, PEBP4, TOP1MT, GSDMD, NAPRT, MROH6, ZNF251, LINC01239, BIN3, PPP1R16A, LRRC24, LRRC14, C8orf82, RECQL4, SLC33A2, GPT, FOXH1, KIFC2, ARSF, ADCK5,
PRPS2, ARC, GML, PSCA, LOC100288181, LY6K, LINC01126, ZFP36L2, KLF12, SFSWAP, MMP17, PUS1, STMN4, COL4A1, FBRSL1, SLC39A4, ADGRB1, EP400, ZNF517, RPL8, RHPN1, RHPN1-AS1, VPS28, CCAR2, TIGD5,
SCARA5, P2RX2, ZNF10, EQTN, MOB3B, ULK1, ZNF26, ADAM28, CAMK2D, EEF1D, LOC100506274, PYCR3, GPR20, LINC01300, MID1, LOC400940, ADAMTS9, C8orf33, BAG2, RAB23, ZNF16, USH2A, ZNF605, UNC80, TNFRSF10C,
PRIM2, FEM1A, ZBTB11-AS1, PCNP, ARB2BP, PDCL3P4, TRMT10C, ZBTB11, DHFR2, TONSL, DENND3, ZNF268, ARHGAP39, VCX, SILC1, LINC01257, MIR30D, MIR30B, NLGN4X, BEND6, IMPG2, NECTIN3-AS1, ZBED2, TMED10P1, CD200R1L,
ZNF252P-AS1, ZNF252P, CCDC80, SLC35A5, TAGLN3, MIR567, C3orf52, SLC9C1, GCSAM, TMPRSS7, CD200R1, OR5H14, OR5AC2, OR5H1, CYS1, KLF11, LINC00488, LINC01205, C3orf85, DPPA2, DPPA4, OR5H15, GTPBP8, RMP64, RIOX2,
CSGALNACT1, LINC00051, LINC00487, OR5H2, OR5H6, DLGAP1, GRASLND, NSUN3, CEP97, RPL24, POU6F2-AS1, CFAP144P1, OR5K4, STX19, OR5K1, CLDND1, GPR15, OR5K2, ST3GAL6-AS1, ST3GAL6, SLC45A4, SENP7, JRK, PGAM5, MIR548AJ2,
MIR4796, DRD3, ZNF80, QTRT2, KCNK9, ODC1, SNORA80B, ZNF7, ZNF250, NECTIN3, KIDINS220, ID2, KCNF1, PDIA6, PLCXD2, ABHD10, CFAP44-AS1, GABRR3, ZAN, MIR4261, RRM2, GRHL1, ABCC4, CPSF3, ITGB1BP1,
IAH1, KIAA1586, ZNF451, MIR4267, ZC3H3, YAE1, LOC646999, CPOX, RALA, VPS41, ZFTRAF1, OR5K3, NXPE3, CDC50CP, MTMR7, SLC66A3, SPDYE1, LOC286094, PSMA2, C7orf25, POLR2J4, MRPL32, UBE2D4, MRPS24, URGCP-MRPS24,
URGCP, MIR3943, BLVRA, LOC100506895, PTP4A3, RASA4CP, GAP43, MIR568, LINC00957, OGDH, AEBP1, MIR4649, POLM, MYL7, DBNL, YKT6, PGAM2, POLD2, GCK, TMED4, DDX56, TIGIT, KHDRBS3, ATP6V1C2, COMMD5,
CD96, PHLDB2, BTLA, TFG, MIR4446, SPICE1, NAA50, USF3, CSMD1, HOMER2, ADAM17, LINC00879, INHBA, SIDT1, ARL6, CRYBG3, LINC00265, RSAD2, RETNLB, COL4A2, CHRAC1, CMPK2, GPR141, SFRP4, EPDR1,
STARD3NL, ARL13B, PPIA, H2AZ2, CIMIP5, MIR4657, CAMK2B, NUDCD3, TBC1D23, AOAH-IT1, PIR, MPLKIP, RNF11, TOMM70, LNP1, NPC1L1, EEPD1, MIR1200, MBOAT2, ZDHHC23, CCDC191, ATP6V1A, CFAP44, H3-5, CDC14C,
CHFR, TMEM45A, RESF1, MIR4472-1, MTLN, MALL, CBX3, NFE2L3, HNRNPA2B1, TTC39A, PROS1, TRAT1, LOC401324, RNF144A, NME8, NFKBIZ, GOLGA3, SNORA9, SNHG15, PURB, MYO1G, ZMIZ2, FLJ33534, NACAD, SNORA5A,
SNORA5C, SNORA5B, RNY5, SEPTIN7P2, ADCY1, IGFBP3, IGFBP1, MATCAP2, HERPUD2, RAMP3, AOAH, PIR-FIGF, FASTKD4, COL8A1, ZBTB20-AS1, COA1, NIT2, LINGO2, ANKLE2, SUN3, HUS1, C7orf57, UPP1, BOC, ATG3,
ELAVL2, ZPLD1, INHBA-AS1, PKD1L1-AS1, FBXO9, LOC100507334, TBX20, GSTA3, LSM5, LOC100130673, SNX10, LOC152225, MIR3921, CCM2, ANLN, MIR148A, SRPX, SHROOM4, SMOC2, TFDP1, CD200, YWHAQ, OBI1-AS1, HOXA10, HOXA7,
HOXA6, HOXA5, HOXA4, HOXA3, HOXA2, HOXA1, HOXA9, HOTAIRM1, SKAP2, HOXA10-HOXA9, HOXA-AS3, MIR196B, HOXA10-AS, LINC00525, LINC02902, KIAA0087, PXMP2, GCM1, CILK1, GSTA4, CIP2A, DST, ZNF623, DZIP3, DPY19L1,
GSTA5, RP9P, PGK2, CRISP3, CRISP2, RPS6KA2, MRPS33, LINC02860, GYG2, GLYATL3, RHAG, C6orf141, IL17F, RPS16P5, MIR5685, FREY1, PEX16, LARGE2, IL17A, MIR206, MIR133B, HPCAL1, LINC00636, IPO8, MIR550A2,
MIR550B2, LINC00997, ZNRF2P1, SLC35C1, MORC1, AGO2, EFHC1, PAQR8, LOC730101, DCBLD2, MCM3, RPS2P32, MALSU1, ELOVL5, CRHR2, GARS1, LOC401320, GGCT, TP53, RP9, GSTA7P, MAPK8IP1, CRY2, DPY19L1P1, CRISP1,
LINC00941, AVL9, MMUT, CENPQ, PRSS37, SSBP1, WEE2, DENND11, WEE2-AS1, AQP1, INMT, MIR3141, GHRHR, MROH5, NEUROD6, KLHL31, ITPRID1, KBTBD2, LINC00882, SKINT1L, CCDC54, SNORD93, TOMM7, DEFB133, DEFB114,
DEFB112, DEFB113, DEFB110, TRIL, LINC00298, FLJ13224, SINHCAF, DENND5B-AS1, GPNMB, NUP42, IL6, CLK2P1, CCDC126, MIR3134, NT5C3A, SYT13, PLA2G7, ANKRD66, SLC25A27, TDRD6, NPVF, SACK1B, MIR550A1, MIR550B1, ZNRF2,
DKFZP586I1420, TFAP2D, BBX, CYCS, LOC441204, CDK13, PRR15, CAPRIN2, GSDME, AMN1, LINC00635, TAS2R4, TAS2R5, TAS2R3, OR9A4, CLEC5A, PPP1R17, AGK, INMT-MINDY4, MINDY4, PCYT1B, PKD1L1, FAM221A, NOL10, LRRC1,
HYCC1, MAP7D1, LINC02716, GRAMD1C, MKNK1-AS1, KNCN, ADGRG7, CSF3R, MRPS15, OSCP1, LOC100506497, ADGRF5, LOC100506178, HOXA13, HOXA11, HOXA11-AS, HOTTIP, EVX1, TRAM2, VWC2, ETFBKMT, PACRG, GPIHBP1, DDX11, HCRTR2,
STK31, TRA2A, LOC221122, TP53I11, LOC100507384, FKBP14, MTURN, DPY19L2P1, FKBP9, CNOT8, TFAP2B, PALS2, L3MBTL4, FAXDC2, MIR550A3, HHLA2, TAS2R38, SEPTIN7, GFRAL, ADCYAP1R1, MEP1A, ABI3BP, EVA1B, STK40, MNMIP1,
TUSC3, TRAPPC3, TWF1, MKNK1, MOB3C, TEX38, EFCAB14-AS1, ATPAF1, ARHGAP6, OPCML, CMSS1, FILIP1L, LOC285629, RNF145, UBLCP1, ADGRF1, MOXD2P, EIF5AL1, TNS3, IGF2BP3, NPY, OPN5

Set: HCC38
